# negative regulation of T-helper 17 type immune response

Organism: Sus scrofa
Source: Gene Ontology annotations
Aspect: biological process
Evidence codes: IEA electronic annotation

Any process that stops, prevents or reduces the frequency, rate or extent of T-helper 17 type immune response.

Genes annotated directly (2):
- IL27RA (interleukin 27 receptor subunit alpha): involved in, IEA
- SMAD7 (SMAD family member 7): involved in, IEA

Further genes annotated to more specific terms (10):
ASCL2 CD69 FOXP3 IL2 JAK3 LOXL3 RC3H1 RC3H2 STAT5A TBX21

Identifier: GO:2000317
Synonyms: negative regulation of Th17 immune response
Parent terms: is a negative regulation of adaptive immune response based on somatic recombination of immune receptors built from immunoglobulin superfamily domains; is a regulation of T-helper 17 type immune response
Regulates: negatively regulates T-helper 17 type immune response
Child terms with annotated genes: negative regulation of T-helper 17 cell differentiation (11)
